Organism: Xenopus tropicalis
Source: Alliance of Genome Resources disease annotations
Evidence codes: IEA electronic annotation

Associated genes (8):
- tmem260 (transmembrane protein 260): implicated via orthology, IEA based on TMEM260 (Hsa)
- kdm2b (lysine (K)-specific demethylase 2B): implicated via orthology, IEA based on Kdm2b (Rno)
- tp53 (tumor protein p53): marker via orthology, IEA based on TP53 (Hsa)
- jak3 (Janus kinase 3 (a protein tyrosine kinase, leukocyte)): implicated via orthology, IEA based on JAK3 (Hsa)
- setd2 (SET domain containing 2): implicated via orthology, IEA based on SETD2 (Hsa)
- ier3 (immediate early response 3): implicated via orthology, IEA based on IER3 (Hsa)
- fgfr1 (fibroblast growth factor receptor 1): implicated via orthology, IEA based on FGFR1 (Hsa)
- cdkn1a (cyclin-dependent kinase inhibitor 1A): marker via orthology, IEA based on CDKN1A (Hsa)

Further genes annotated to more specific terms (57):
mhc2-dab, fas, cd68, stat3, gpx3, stat3.2, cd80, LOC101733893, zeb2, akr1c3, akr1c4, LOC100488536, phf6, ccl20.2, LOC734139, rpl5, card11, junb, tlx1, il10, foxp3, ccl20, rc3h1, LOC100494522, dnmt3a,
nup98, il18, cdkn2b, LOC101732468, clu, rpl11, prdm1, stat4, LOC100496716, myb, XB5895996, cd86, ccl20a, rpl10, jak1, akr1c2, il6, nbn, LOC116409681, cxcr4, irf4, pdgfra, lyl1, cntn2, LOC116406435,
dot1l, dmbt1l, cd274, hif1a, notch1, ccr6, sod2

Disease: T-cell non-Hodgkin lymphoma
A non-Hodgkin lymphoma of T-cell lineage.
Identifier: DOID:0081312
Synonyms: T-Cell Lymphoma; T-Cell Lymphomas
Parent terms: is a non-Hodgkin lymphoma
Child terms with annotated genes: mature T-cell and NK-cell lymphoma (22); anaplastic large cell lymphoma (2); peripheral T-cell lymphoma (16); nasal type extranodal NK/T-cell lymphoma (6); T-cell acute lymphoblastic leukemia (38); acute biphenotypic leukemia (1)
